Organism: Homo sapiens
Source: Gene Ontology annotations
Aspect: biological process
Evidence codes: IBA biological aspect of ancestor; IDA direct assay; IEA electronic annotation; IMP mutant phenotype; ISS sequence or structural similarity

Genes annotated directly (11):
- PINX1 (PIN2 (TERF1) interacting telomerase inhibitor 1): involved in, IMP (has input TERT) PMID:22749911
- TPP1 (tripeptidyl peptidase 1): involved in, IMP PMID:20404094
- TERF2IP (TERF2 interacting protein): involved in, IMP PMID:17499040
- ATRX (ATRX chromatin remodeler): involved in, ISS; IEA
- ACD (ACD shelterin complex subunit and telomerase recruitment factor): involved in, IDA (has input POT1) PMID:15181449; IMP PMID:15181449; IBA
- TNKS (tankyrase): involved in, IMP (has input TERF1) PMID:15133513; IMP PMID:18221737; IBA; IEA
- TNKS2 (tankyrase 2): involved in, IMP PMID:11739745; IBA; IEA
- TINF2 (TERF1 interacting nuclear factor 2): involved in, IMP (has input TERF1) PMID:15133513; IMP PMID:18443218; IDA PMID:20404094
- TERF2 (telomeric repeat binding factor 2): involved in, IMP PMID:17499040; IBA
- ATR (ATR checkpoint kinase): involved in, IMP PMID:21829167
- XRCC5 (X-ray repair cross complementing 5): involved in, IMP (has input TERT) PMID:19188702

GO term: protein localization to chromosome, telomeric region
Any process in which a protein is transported to, or maintained at, the telomeric region of a chromosome.
Identifier: GO:0070198
Synonyms: protein localisation to chromosome, telomeric region; protein localization to telomere
Parent terms: is a protein localization to chromosome
